# ZBTB7A (zinc finger and BTB domain containing 7A)

Organism: Homo sapiens
Source: ChEA3 tissue library, retina
Content: genes co-expressed with the factor in samples of this tissue

Co-expressed genes (300):
PPP1R12C, DMWD, LARP6, REXO1, EPN3, GCLM, BICRA, SIRPA, FAM222B, MIER2, DUX4L13, OOEP, CNOT3, NTF4, ORAI1, CTD-2547E10.6, ZC3H4, GATAD2A, TNFSF12, NFIC, PPP1R3D, GCH1, OSR1, SCN4B, RFFL,
CDR2L, CRIPTOP7, RP11-174O3.3, BLOC1S3, HERC5, NFKBIB, CTBP2P4, RP11-730A19.9, USP36, TMEM259, UST, MYPOP, LACTB, SRD5A3P1, KRT16P2, RP11-440D17.6, SNX18P1Y, RP11-157L3.6, HS3ST1, CLEC3B, BEAN1, TMEM95, IGHV1OR16-3, CTXN2, XXBAC-BPG248L24.12,
GPR3, CTD-2514C3.1, RP4-663N10.2, MATN3, CRTC1, FCER2, LLNLR-304A6.2, BRD4, ARL14EPL, SLC39A4, RPS20P20, MC5R, SYCE1L, TRAJ22, EFCAB8, PNPO, LILRA4, IL24, MTND6P4, TMEM248, RAET1G, SNX27, SOX18, HMGB1P21, ENPP1,
NKX3-1, OPN4, LSM12, ABI3, OR2A42, DUSP3, P2RY11, TMEM127, ZNF341, RP11-15H7.2, USP17L27, USP17L28, USP17L29, USP17L30, NLRP1, CCDC169-SOHLH2, MRPL51P2, CACNA1I, TEKT4P2, KB-1433G4.1, GRIN2C, KRT83, TMEM74B, DAW1, GCNT4,
NPC1L1, LRRC69, VN2R17P, VIPR1, NCOR1P3, POLR2A, CCDC92, OR4B2P, PSG11, CIB3, UPF1, OR55B1P, IL13, KRTAP5-3, PPM1J, CAMTA2, SPDYC, ASCL4, ACTR3BP3, FTH1P10, NEUROD2, ASS1P12, RP11-74B21.1, GPR174, NOS2P1,
OOSP2, NFATC2, SIPA1L3, GP5, DUX4L45, RP11-69H7.2, CGB7, KRTAP10-5, AP2A2, C3orf86P, RP1-144C9.2, BAK1P1, KLHL10, SLC28A1, KNCN, SYNE4, RP13-210D15.8, RP11-104C4.2, AC136616.1, RP11-65N13.6, RPS2P44, NTF6A, AC006987.6, RP11-432M8.18, RAB22A,
RASAL3, IGKJ5, RP11-350G24.2, GRM4, SIGLEC22P, ARAP2, WHAMM, RP11-325E5.4, ATP2B3, FNDC7, IGHV3-73, RNF126, PRR9, RTL9, HTR1E, MSX1, RP11-547M24.1, TRAV9-2, MIOX, ZNF267, DUSP12P1, RAPH1, MRPS36P2, LYPD8, IGKV1D-32,
OR10G1P, RP1-241P17.7, RP11-435I3.1, DLX6, TSPY5P, Z98941.1, AC006116.20, THUMPD3P1, INKA1, RP11-365P13.6, GAL3ST1, TRAV8-7, OR6X1, NF1P4, OR4C3, OR7E106P, RP11-56P9.4, IQCF5, CCL19, OR5BE1P, CEACAM21, SPATA31D3, TPSD1, OR5AM1P, IGLVIV-66-1,
GOLGA6L17P, DUX4L25, CABYRP1, IGHV1-12, CD163L1, MTCO2P24, AC005077.8, KLHL2P1, SOHLH1, RP11-438P9.2, RP11-146P2.1, MAP1LC3P, GGT4P, AC008850.3, MRPL50P2, RP11-812E19.13, RPS27P5, HMGB3P27, IGKV1OR2-118, TRIM64, TEX38, GJA10, PIK3CB, IGKV1-17, RP11-111E14.2,
SDR42E2, TTC24, IGLJ1, MTND4LP3, RP11-284B18.3, RP11-224O19.5, RP11-179A10.2, IGLV2-11, AP000593.6, MARK2P11, MTND2P9, EEF1GP6, AWAT1, OR5H8, CTD-2319I12.9, REXO1L8P, ARL2BPP6, RP4-742C19.12, RP11-216M21.4, RP4-614C10.3, RP11-477J21.2, VN1R4, SLC2AXP1, RP11-18O15.1, CDX2,
SLC9A3P2, RP11-510I21.1, CYLC1, OR4K5, RPS24P14, IGLC7, TSKS, THAP8, A4GNT, RP11-132E11.3, OR4A11P, FAM209B, IGHV3OR15-7, RP11-1J11.1, OR4C15, SNRPGP11, GAPDHP15, AKR1B1P6, RP11-560A7.1, ACTBP1, CTB-152G17.4, RP11-298E10.1, RP13-644M16.3, RP4-633H17.2, RP13-157F18.2,
RP11-558F24.2, ADAM20P3, SDHCP1, ADAM6, AP000361.2, OR5B1P, RP3-359N14.1, POM121L8P, AC106883.1, CFL1P3, RP13-577H12.3, RP11-10L12.1, GRID1, CYP2A7P1, AC007969.4, RP11-314A15.2, AGGF1P1, OR2Q1P, OR10H1, OR4A46P, VN1R66P, OR11H2, RP11-293B7.1, OR7E105P, OR5G1P
